Organism: Homo sapiens
Source: ChEA3 tissue library, prostate
Content: genes co-expressed with the factor in samples of this tissue

Co-expressed genes (300):
BCLAF3, TAB3, ANKRD10, SHPRH, CPLANE1, USF3, PHC3, BLTP1, DPY19L3, GOLGB1, GPM6B, MPDZ, CEP43, BRAF, KMT2C, ZNF507, TUT7, ALMS1, ZNF704, LATS1, INO80D, UBN2, ZNF417, GK5, TET2,
ZNF292, KMT2A, USP34, ALG13, SNX13, ZNF587B, GRK3, CCSER1, ZNF621, SMARCA2, TRIM2, ZNF559-ZNF177, RGPD6, SMAD4, GOLGA4, CENPC, SORBS2, HOOK3, ZNF33A, CDKL5, N4BP2L2, CRYBG3, ZNF493, ZNF586, EIF2AK2,
RP11-393I2.2, ARID1B, NHLRC2, INTS6, NFIB, AAK1, SENP6, ZNF451, MBD5, ATP8A1, ZNF562, ABCA5, DDX17, UTRN, PHF3, ATF7IP, MAP3K2, PLEKHA5, ZDHHC21, LPP, SCAF8, SETX, BRWD1, KANSL1L, TTC3,
BIRC6, LNPEP, GCC2, RP11-1023L17.1, ZNF708, ZNF587, MYO9A, SECISBP2, REV3L, TIGD1, CD302, TLK1, PHACTR2, TVP23C, CA5B, XRN1, GSAP, SMG1, UTY, DOP1A, ZBTB20, B4GALNT2, ABI2, NOTCH2NLA, ZNF407,
ING1, PBOV1, SOS1, ATXN7, DIAPH2, N4BP2, ZNF224, BRWD3, AKAP11, ZNF577, PPIP5K2, SETD2, ZNF841, MKLN1, IKZF2, ERCC6L2, AKR1B15, REL, RAB3IP, RALGAPB, CLASP2, RP11-1264N5.1, TAS2R30, AHI1, PAPPA,
ZNF264, CEP350, SLX4IP, BAZ2B, RGPD5, RP11-226E21.4, ZKSCAN8, FBXO25, FAM241A, LRP2BP, PUS7L, MTMR10, WDFY3, TMEM106B, TRIM13, ZNF37A, CLN5, GPATCH2L, TNRC6B, HSPD1P11, PDE4D, ATXN1, PLCB1, ATXN3, VPS13C,
RP11-274B21.1, ZNF814, MON2, RC3H1, ZFP14, MTND4P32, IRS2, NOPCHAP1, ASH1L, RORA, NKTR, SLMAP, LRRTM2, LRRN3, POU5F2, FGF13, PPP1R9A, PARD3B, HLA-DQA1, ARHGAP12, ATG2B, MGA, PM20D2, ATM, DMTF1,
EFCAB13, LONRF2, SMAD2, TSC22D1, CCDC125, MDM4, CFLAR, AC092881.1, CCDC50, DMXL1, CREBRF, ZNF782, RAPGEF2, AFF1, ATAD2B, SLC25A27, HELZ, OGT, RGS17, FRK, CC2D2A, HNRNPH1P1, TMEM178B, MTCO1P28, ZBTB44,
RBM47, DENND4C, ANKRD36, FER, RP11-225N10.3, MPV17L, RALGAPA2, ZNF808, PCMTD1, VPS36, ZMAT1, TXLNGY, MFSD1P1, AC073333.1, ZNF431, ERVW-1, NAPG, ZNF33B, STON1, DMD, FAM120B, ZNF280D, RNF169, BICD1, RPAP2,
BPTF, PDLIM5, RBM12B, LRCH1, KLF3, TSHZ2, PIKFYVE, FSIP2, FBXL20, RGPD8, AC002366.3, RP11-124L9.2, RP4-673D20.3, ELK4, FMN1, PRSS48, MRTFB, DNAJC10, CHD9, FAM47E, RANBP2, ZNF721, AC074141.3, NPIPB4, ACSM2A,
XBP1, CFAP44, ICA1L, EFHC1, DPY19L2P1, RP11-437B10.1, ZNF483, KATNAL2, LRP6, ADGRV1, AMN1, FAM9C, UNC5C, STAG3, WDR27, RUFY3, SH3D19, ZNF552, TLK2, FAM135A, ZNF551, RNF180, ATP9B, NEDD4L, ZNF160,
DYRK1A, UBR3, MSI2, SFT2D2, FNTA, ZNF117, SLF2, ZNF333, PARP8, RP11-188C12.2, AMELX, UNC80, ELF2, ZNF559, CARINH, THADA, TEX9, RALGAPA1, NIPBL, RP11-64K7.1, RICTOR, ZNF506, MCM9, CPNE4, BMPR1B

Transcription factor: ZFX (zinc finger protein X-linked)
